Organism: Homo sapiens
Source: singleCellBase
Tissue: Thymus

Markers, PMID 32079746 (20):
CALML3, CCDC28B, CCL19, CCND1, CSTA, FGF17, HLA-DPA1, HLA-DQA1, HLA-DRA, IL32, INPP1, INSM1, KRT17, NPB, NTHL1, SNCG, TNFRSF4, TUBB2B, TYW3, VIM

Cell type: Mtec(ii), Thymus
Papers: A cell atlas of Human thymic development defines T cell repertoire formation
